microRNA set: mir-344
Species: Rattus norvegicus
Database: miEAA, miRBase Family precursor

microRNAs (7):
- rno-mir-344b-2
- rno-mir-344i
- rno-mir-344b-3
- rno-mir-344b-1
- rno-mir-344a-2
- rno-mir-344g
- rno-mir-344a-1
